MAP2K5 (mitogen-activated protein kinase kinase 5)
Homo sapiens, KEA3, ARCHS4.coexp library

Content: genes co-expressed with the kinase across public RNA-seq samples

Co-expressed genes (300):
OR10J3, KRT18P3, DHH, PKN1, REEP2, ST6GALNAC2P1, MEN1, EPPIN, PNMA1, CABS1, WNT3A, PPP2R1A, FASTK, SOWAHD, KMT2B, USP5, ELAVL2, NTRK2, PPEF1, ZER1, HMGN1, OR4K6P, RPS2, HDAC11, HNRNPK,
CCDC97, GGT7, H2AX, RAVER1, DVL2, CKB, OR10AG1, IDH2, CXCL1P1, OR5AC2, TDH, PEX12P1, APBB1, KATNBL1P4, AP1S2P1, FOXL2, PRKCSH, STRADA, ACTL7B, MAZ, MLF2, COX5AP2, GSK3A, OR8U3, CCAR2,
CNOT3, ATP6V0C, PRR12, ACTR1B, PLPP1, OR4Q2, AKR1B1P2, PKIA, HSF1, RHBDF1P1, LRSAM1, DTX1, KATNB1, SCAF4, CHMP7, ACTG1P17, ATXN2L, TYK2, TCF12, MED24, OR4A18P, GAS2L1P2, NAP1L4, NFKBIL1, RPL32P26,
PHF12, KDM3A, TULP3P1, EIF4H, HNRNPUL1, CHN2, NDRG4, IL22RA2, EPHX2, TUBB2B, MLC1, GOLGA6C, CLN6, MATK, PRRC2A, SYT11, PRKCB, MTA1, UBL4B, NTN3, USF2, NOP53, BBS1, GDI1, ANAPC2,
CALCOCO1, ABCC12, GAL3ST3, POLDIP3, PMS2, TLX1, HDAC10, CCDC63, YWHAQP7, EMD, NCOR1P1, EFCAB10, RCN2, SDK1, PI4KA, DIRAS1, HSD3BP1, CBX3P9, HMGA1P3, ANTXRLP1, MOS, HMGA1P8, FXYD6, MAGED1, DLK2,
ATP5MC1P3, DHRS13, ZNF696, RPL38, MAP2K2, PRM3, RPA4, ZNF362, OR4G1P, GOLGA8T, ZNF736, GNG2, WSB1, CAPRIN1, RFX1, USP20, ARL5AP1, GPR19, VEGFB, ZFP57, PTGES3P5, ENO2, ADRA1D, SERPINA9, LYZL4,
TSPAN3, STAT5B, EIF3F, USP11, HDAC1P1, RPL6P29, LRRC52, FTH1P23, TSPAN17, PATJ, PRKACG, MARK2P4, SF3A2, YWHAQ, ALOX12P2, NKAIN3, RNF32, PTENP1, ZNF592, TOX4P1, EFNA2, PTCHD3, EEF1G, FTLP3, MDC1,
GML, ACO2, ABHD8, ANKRD30BP3, OR4C12, LTV1, AKT1S1, TAB1, GARIN3, FGF6, FTH1P10, MAGED2, AP2B1, PFKL, CTDNEP1, BNIP3, FGF21, USP35, SPMAP2L, PDK2, BTBD17, TTYH1, DEPDC1B, MAP4, SREBF2,
PRKACA, MAF1, SMARCB1, SMG1P3, RRM2P2, PGK1, DYNAP, CAD, NDFIP1, ELK1, WNT8A, DNAAF3, FEZ1, MAPK10, BTBD2, CBX3P4, CNTFR, WDR24, PODXL2, ALMS1P1, FLOT2, RASA4B, ASIC5, PHYHIPL, MED12,
VN1R2, GPR137, ABCD1P5, MOXD1, PTN, OR2AL1P, CMTM1, MAGED4B, SAFB, CLIP3, NCOR1P2, SNRPA, GOLGA6A, PPP5C, ATF4P4, GPM6B, EQTN, AACSP1, OR51A4, NLRP9P1, NAP1L4P3, FAN1, XAB2, BMF, CDC34,
EVX2, PJA1, BIRC8, DGKB, OR4A46P, MAP4K1, MCRIP1, AFG1L, CDKN1B, PAX3, MAP2K7, POM121, CIRBP, VN1R38P, SP2, CCDC106, CDK16, SARAF, MARCHF5, TRGVB, KLHDC3, SGTA, ATP6V0E2, CLASRP, PPP3R1,
YAP1P1, OR4A8, APIP, CIZ1, TXNDC12, RPTOR, GTF2I, KRT8P2, HSF2, COX6CP15, RTN3, RNF10P1, MYH13, CARM1, CPLX4, PPFIA3, KRTAP13-4, PIGPP4, HDAC5, OR52Y1P, PMS2P3, IGHV1OR15-9, RPL6P27, CHERP, OR5AL1
